heme transport
Homo sapiens, Gene Ontology annotations

The directed movement of heme, any compound of iron complexed in a porphyrin (tetrapyrrole) ring, into, out of or within a cell, or between cells, by means of some agent such as a transporter or pore.

Identifier: GO:0015886
Synonyms: haem transport
Parent terms: is a nitrogen compound transport; is a iron coordination entity transport
Child terms with annotated genes: heme transmembrane transport (2); heme export (2)
Aspect: biological process
Evidence codes: IBA biological aspect of ancestor; IDA direct assay; IEA electronic annotation; IMP mutant phenotype; TAS traceable author statement

Genes annotated directly (7):
- ABCB6 (ATP binding cassette subfamily B member 6 (LAN blood group)): involved in, IMP PMID:17006453; IDA PMID:17661442; IBA
- ABCB7 (ATP binding cassette subfamily B member 7): involved in, IEA
- FLVCR1 (FLVCR choline and heme transporter 1): acts upstream of or within, IMP PMID:23187127
- HPX (hemopexin): involved in, TAS PMID:3855550; IEA
- PGRMC2 (progesterone receptor membrane component 2): involved in, IEA
- SLC46A1 (solute carrier family 46 member 1): involved in, IEA
- SLC48A1 (solute carrier family 48 member 1): acts upstream of or within, IMP PMID:23395172 | involved in, IDA PMID:18418376; IEA; IBA

Further genes annotated to more specific terms (2):
- ABCC5 (ATP binding cassette subfamily C member 5)
- FLVCR2 (FLVCR choline and putative heme transporter 2)
